TNKS (Homo sapiens): relations recorded in MSigDB transcription factor motif sets

TNKS has its expression controlled by E4F1; GABPA; GABPB2; LEF1; MAF; MEIS1; RFX1; SP1.